Gene group: Regulators of G-protein signaling (RGS)
Species: Homo sapiens
Database: HGNC gene groups
Description: RGS are multi-functional, GTPase-accelerating proteins that promote GTP hydrolysis by the alpha subunit of heterotrimeric G proteins, thereby inactivating the G protein and rapidly switching off G protein-coupled receptor signalling pathways.
Identifier: HGNC group 720

Members (21):
- RGS14 (regulator of G protein signaling 14)
- RGS16 (regulator of G protein signaling 16)
- RGS19 (regulator of G protein signaling 19)
- RGS7 (regulator of G protein signaling 7)
- RGS20 (regulator of G protein signaling 20)
- RGS2 (regulator of G protein signaling 2)
- RGS17 (regulator of G protein signaling 17)
- RGS12 (regulator of G protein signaling 12)
- RGS5 (regulator of G protein signaling 5)
- RGS8 (regulator of G protein signaling 8)
- RGS11 (regulator of G protein signaling 11)
- RGS22 (regulator of G protein signaling 22)
- RGS6 (regulator of G protein signaling 6)
- RGS10 (regulator of G protein signaling 10)
- RGS3 (regulator of G protein signaling 3)
- RGS21 (regulator of G protein signaling 21)
- RGS1 (regulator of G protein signaling 1)
- RGS13 (regulator of G protein signaling 13)
- RGS9 (regulator of G protein signaling 9)
- RGS4 (regulator of G protein signaling 4)
- RGS18 (regulator of G protein signaling 18)
